Transcription factor: ZNF14 (zinc finger protein 14)
Species: Homo sapiens
Database: DoRothEA, low-confidence levels D and E
Confidence scale: A (highest, curated) to E (lowest, predicted from motifs or co-expression)

Confidence E, positive mode of regulation (114):
- ALKBH1 (alkB homolog 1, histone H2A dioxygenase)
- ARL14EP (ARF like GTPase 14 effector protein)
- ASTE1 (asteroid structure-specific endonuclease 1)
- C21orf91 (chromosome 21 open reading frame 91)
- CBLL1 (Cbl proto-oncogene like 1)
- CCDC121 (coiled-coil domain containing 121)
- CDKN2AIP (CDKN2A interacting protein)
- CGRRF1 (cell growth regulator with ring finger domain 1)
- CNOT7 (CCR4-NOT transcription complex subunit 7)
- COIL (coilin)
- CRNKL1 (crooked neck pre-mRNA splicing factor 1)
- ESCO1 (establishment of sister chromatid cohesion N-acetyltransferase 1)
- GOPC (golgi associated PDZ and coiled-coil motif containing)
- GSPT2 (G1 to S phase transition 2)
- HELQ (helicase, POLQ like)
- HERPUD2 (HERPUD family member 2)
- ICE2 (interactor of little elongation complex ELL subunit 2)
- KANSL2 (KAT8 regulatory NSL complex subunit 2)
- KBTBD7 (kelch repeat and BTB domain containing 7)
- KIAA1143 (KIAA1143)
- KLHL9 (kelch like family member 9)
- MED17 (mediator complex subunit 17)
- METTL14 (methyltransferase 14, N6-adenosine-methyltransferase non-catalytic subunit)
- METTL18 (methyltransferase 18, RPL3 N3(tau)-histidine)
- MRFAP1L1 (Morf4 family associated protein 1 like 1)
- MSL2 (MSL complex subunit 2)
- MTERF1 (mitochondrial transcription termination factor 1)
- NAP1L2 (nucleosome assembly protein 1 like 2)
- NKAPD1 (NKAP domain containing 1)
- NSMCE3 (NSE3 component of SMC5/6 complex)
- OBI1 (ORC ubiquitin ligase 1)
- PDIK1L (PDLIM1 interacting kinase 1 like)
- PEX12 (peroxisomal biogenesis factor 12)
- RBM48 (RNA binding motif protein 48)
- RPL22 (ribosomal protein L22)
- RPRD2 (regulation of nuclear pre-mRNA domain containing 2)
- SIRT1 (sirtuin 1)
- SP4 (Sp4 transcription factor)
- SRSF8 (serine and arginine rich splicing factor 8)
- TGDS (TDP-glucose 4,6-dehydratase)
- THAP5 (THAP domain containing 5)
- THUMPD1 (THUMP domain 1 NAT10 acetyltransferase adaptor)
- TIGD6 (tigger transposable element derived 6)
- TMEM128 (transmembrane protein 128)
- TOPORS (TOP1 binding arginine/serine rich protein, E3 ubiquitin ligase)
- TRIM4 (tripartite motif containing 4)
- TTF1 (transcription termination factor 1)
- TUBD1 (tubulin delta 1)
- UBXN7 (UBX domain protein 7)
- USP51 (ubiquitin specific peptidase 51)
- UTP23 (UTP23 small subunit processome component)
- WDR53 (WD repeat domain 53)
- ZBED8L (ZBED8 like)
- ZBTB6 (zinc finger and BTB domain containing 6)
- ZCCHC3 (zinc finger CCHC-type containing 3)
- ZFP37 (ZFP37 zinc finger protein)
- ZFP82 (ZFP82 zinc finger protein)
- ZIK1 (zinc finger protein interacting with K protein 1)
- ZNF112 (zinc finger protein 112)
- ZNF134 (zinc finger protein 134)
- ZNF136 (zinc finger protein 136)
- ZNF16 (zinc finger protein 16)
- ZNF180 (zinc finger protein 180)
- ZNF181 (zinc finger protein 181)
- ZNF184 (zinc finger protein 184)
- ZNF189 (zinc finger protein 189)
- ZNF197 (zinc finger protein 197)
- ZNF2 (zinc finger protein 2)
- ZNF200 (zinc finger protein 200)
- ZNF212 (zinc finger protein 212)
- ZNF222 (zinc finger protein 222)
- ZNF225 (zinc finger protein 225)
- ZNF230 (zinc finger protein 230)
- ZNF253 (zinc finger protein 253)
- ZNF260 (zinc finger protein 260)
- ZNF263 (zinc finger protein 263)
- ZNF268 (zinc finger protein 268)
- ZNF322 (zinc finger protein 322)
- ZNF329 (zinc finger protein 329)
- ZNF350 (zinc finger protein 350)
- ZNF383 (zinc finger protein 383)
- ZNF398 (zinc finger protein 398)
- ZNF416 (zinc finger protein 416)
- ZNF420 (zinc finger protein 420)
- ZNF426 (zinc finger protein 426)
- ZNF501 (zinc finger protein 501)
- ZNF502 (zinc finger protein 502)
- ZNF510 (zinc finger protein 510)
- ZNF543 (zinc finger protein 543)
- ZNF549 (zinc finger protein 549)
- ZNF555 (zinc finger protein 555)
- ZNF568 (zinc finger protein 568)
- ZNF569 (zinc finger protein 569)
- ZNF570 (zinc finger protein 570)
- ZNF585B (zinc finger protein 585B)
- ZNF595 (zinc finger protein 595)
- ZNF597 (zinc finger protein 597)
- ZNF599 (zinc finger protein 599)
- ZNF613 (zinc finger protein 613)
- ZNF614 (zinc finger protein 614)
- ZNF615 (zinc finger protein 615)
- ZNF616 (zinc finger protein 616)
- ZNF627 (zinc finger protein 627)
- ZNF658 (zinc finger protein 658)
- ZNF669 (zinc finger protein 669)
- ZNF766 (zinc finger protein 766)
- ZNF776 (zinc finger protein 776)
- ZNF799 (zinc finger protein 799)
- ZNF830 (zinc finger protein 830)
- ZNF836 (zinc finger protein 836)
- ZNF844 (zinc finger protein 844)
- ZNF845 (zinc finger protein 845)
- ZNF879 (zinc finger protein 879)
- ZSCAN12 (zinc finger and SCAN domain containing 12)
